Set: MP:0003088 abnormal prepulse inhibition
Species: Mus musculus
Database: Enrichr library MGI Mammalian Phenotype 2017
Set type: genes associated with a phenotype

Genes (12):
- Adra1d (adrenergic receptor, alpha 1d)
- Disc1 (disrupted in schizophrenia 1)
- Drd2 (dopamine receptor D2)
- Erbb4 (erb-b2 receptor tyrosine kinase 4)
- Fam20c (FAM20C, golgi associated secretory pathway kinase)
- Grin3a (glutamate receptor ionotropic, NMDA3A)
- Nrg1 (neuregulin 1)
- Ntsr1 (neurotensin receptor 1)
- Pdlim5 (PDZ and LIM domain 5)
- Reln (reelin)
- Taar1 (trace amine-associated receptor 1)
- Timp2 (tissue inhibitor of metalloproteinase 2)
